# PMC3665230 F6

Organism: Homo sapiens
Source: Enrichr library PFOCR Pathways 2023
Set type: genes read from a pathway figure of a published paper
Resource: https://pfocr.wikipathways.org/

Genes (16):
- CCL7 (C-C motif chemokine ligand 7)
- CCN5 (cellular communication network factor 5)
- CXCL10 (C-X-C motif chemokine ligand 10)
- CXCL5 (C-X-C motif chemokine ligand 5)
- DKK2 (dickkopf Wnt signaling pathway inhibitor 2)
- FZD2 (frizzled class receptor 2)
- FZD4 (frizzled class receptor 4)
- FZD5 (frizzled class receptor 5)
- ID2 (inhibitor of DNA binding 2)
- IL6 (interleukin 6)
- PDGFRB (platelet derived growth factor receptor beta)
- PTEN (phosphatase and tensin homolog)
- SFRP2 (secreted frizzled related protein 2)
- SMAD3 (SMAD family member 3)
- TGFB2 (transforming growth factor beta 2)
- WNT5A (Wnt family member 5A)

Study: PMC3665230
